# PD232300

Organism: Homo sapiens
Source: Probes & Drugs

Targets (9):
- MAPT (microtubule associated protein tau): biochemical pActivity 5.0
- DNAB: biochemical pActivity 4.23
- FFP: biochemical pActivity 4.75
- FBXO3 (F-box protein 3): biochemical pActivity 5.75
- RAD51 (RAD51 recombinase): biochemical pActivity 4.63
- RORC (RAR related orphan receptor C): biochemical pActivity 4.5
- ALDH1A1 (aldehyde dehydrogenase 1 family member A1): biochemical pActivity 4.7
- NSD2 (nuclear receptor binding SET domain protein 2): biochemical pActivity 4.99
- KDM4C (lysine demethylase 4C): biochemical pActivity 5.14
